# regulation of Rho protein signal transduction

Organism: Saccharomyces cerevisiae S288C
Source: Gene Ontology annotations
Aspect: biological process
Evidence codes: IGI genetic interaction; IPI physical interaction; NAS non-traceable author statement

Any process that modulates the frequency, rate or extent of Rho protein signal transduction.

Genes annotated directly (4):
- BEM1 (phosphatidylinositol-3-phosphate-binding protein BEM1): involved in, NAS PMID:19013066
- PXL1 (Pxl1p): involved in, IGI with CDC42 PMID:15215315; IGI with RHO1 PMID:15215315; IPI with RHO1 PMID:15215315
- CLA4 (serine/threonine protein kinase CLA4): involved in, NAS PMID:19013066
- CDC24 (Rho family guanine nucleotide exchange factor CDC24): involved in, NAS PMID:19013066

Complexes and other annotated entities (1):
- CLA4-BEM1-CDC24 polarity complex: involved in, NAS PMID:19013066

Further genes annotated to more specific terms (8):
BAG7, BEM2, BEM3, CDC5, LRG1, RSR1, SAC7, TOR2

Identifier: GO:0035023
Parent terms: is a regulation of small GTPase mediated signal transduction
Regulates: regulates Rho protein signal transduction
Child terms with annotated genes: negative regulation of Rho protein signal transduction (5); positive regulation of Rho protein signal transduction (3)
